Organism: Drosophila melanogaster
Source: Alliance of Genome Resources disease annotations
Evidence codes: IEA electronic annotation

Associated genes (1):
- BicD (Bicaudal D): implicated, CEA (BicD<r5>|P{UAS-BicD.S103L.FLAG}unspecified) PMID:29528393; CEA (BicD<r5>|P{UAS-BicD.T644M.FLAG}unspecified) PMID:29528393 | implicated via orthology, IEA based on BICD2 (Hsa)

Disease: spinal muscular atrophy with lower extremity predominant 2A
A spinal muscular atrophy with lower extremity predominance that is characterized by early childhood onset of muscle weakness and atrophy predominantly affecting the proximal and distal muscles of the lower extremity, although some patients may show upper extremity involvement and that has material basis in heterozygous mutation in the BICD2 gene on chromosome 9q22.
Identifier: DOID:0070349
Synonyms: GOWER'S MUSCULAR DYSTROPHY; SMALED2A; spinal muscular atrophy, lower extremity-predominant, 2A, AD; spinal muscular atrophy, lower extremity-predominant, 2A, autosomal dominant; spinal muscular atrophy, lower extremity-predominant, 2A, childhood onset, autosomal dominant; spinal muscular atrophy with lower extremity predominance 2A
Parent terms: is a spinal muscular atrophy with lower extremity predominant
